Organism: Homo sapiens
Source: Probes & Drugs

Targets (7):
- ALDH1A1 (aldehyde dehydrogenase 1 family member A1): biochemical pActivity 5.0
- AMPC: biochemical pActivity 4.35
- FBXO3 (F-box protein 3): biochemical pActivity 5.3
- HPGD (15-hydroxyprostaglandin dehydrogenase): biochemical pActivity 4.9
- HSD17B10 (hydroxysteroid 17-beta dehydrogenase 10): biochemical pActivity 4.85
- KDM4E (lysine demethylase 4E): biochemical pActivity 4.9
- RORC (RAR related orphan receptor C): biochemical pActivity 4.45

Compound: (S)-Terazosin
